arachidonate 5-lipoxygenase activity
Danio rerio, Gene Ontology annotations

Catalysis of the reaction: (5Z,8Z,11Z,14Z)-eicosatetraenoate + O2 = H2O + leukotriene A4.

Identifier: GO:0004051
Parent terms: is a oxidoreductase activity, acting on single donors with incorporation of molecular oxygen, incorporation of two atoms of oxygen
Aspect: molecular function
Evidence codes: IBA biological aspect of ancestor; IDA direct assay; IEA electronic annotation

Genes annotated directly (1):
- alox5a (arachidonate 5-lipoxygenase a): enables, IDA PMID:26456699; IEA; IBA
